Organism: Mus musculus (genes given as human orthologs)
Source: Harmonizome dataset MPO Gene-Phenotype Associations
Set type: phenotype
Association: gene-phenotype associations from phenotyping studies of knockout mice
Measurement: association by various assays depending on phenotype

Genes (39):
AGTPBP1, AIPL1, ARL6, ASIC3, ATP1B2, BBS1, BBS4, C1QTNF5, CCDC66, CEP290, CLCN2, CLCN3, CLCN7, CLN8, CRB1, CRX, GUCY2D, LAMB2, LCA5, LMO7, MITF, OAT, PANK2, PDE6A, PFDN5,
PRPH2, RDH13, RHO, RP1, RPE65, RPGR, RPGRIP1, RS1, STRA6, TTC8, TUB, TULP1, UCHL3, USH2A

Gene set: abnormal photoreceptor inner segment morphology
any structural anomaly of the photoreceptor region which contains the machinery of the cell (mitochondria, golgi, endoplasmic reticulum, etc) and where opsin molecules are assembled and passed to be part of the outer segment region (Mammalian Phenotype Ontology, MP_0003730)
Link: http://www.informatics.jax.org/searches/Phat.cgi?id=MP:0003730
